Organism: Macaca mulatta
Source: Gene Ontology annotations
Aspect: molecular function
Evidence codes: IEA electronic annotation

Genes annotated directly (1):
- MFSD8 (major facilitator superfamily domain containing 8): enables, IEA

GO term: fluoride channel activity
Enables the energy-independent facilitated diffusion of a fluoride ion through a transmembrane aqueous pore or channel.
Identifier: GO:0062054
Parent terms: is a monoatomic anion channel activity; is a fluoride transmembrane transporter activity
